# PMC7672319-mmc4.xlsx-ApoptosisMSigDB62 ORdeath-HERNANDEZ MITOTIC ARREST BY DOCETAXEL 1 DN

Organism: Homo sapiens
Source: Enrichr library Rummagene signatures
Set type: gene sets mined from supplementary tables of open-access papers
Resource: https://rummagene.com/

Labelled down (50):
GLRX FIS1 H4C14 CASP7 PDGFRA H4C11 LTBP3 H4C16 MAF MAN1A1 TUBB CTHRC1 SDC2 RASGRF1 H4C1 CDK1 GBE1 PMEL H4C8 IGFBP1 POLD3 H4C3 H4C4 RBL1 H4C2
ADGRL2 SEMA4C UBE2C DTL SNAI2 CDK2 PLOD2 DPYSL2 CKS1B KLRK1 CDH11 H4C6 H4C9 KLRC4-KLRK1 FHL2 H4C5 SLC29A1 FBXO5 PDGFC CDC6 H4C12 H4C15 CAPG RGS2 H4C13

Study: PMC7672319
